GO term: cytoplasm protein quality control
Species: Canis lupus familiaris
Database: Gene Ontology annotations
Description: The chemical reactions and pathways resulting in the breakdown of misfolded proteins in the cytoplasm, which are either targeted to cytoplasmic proteasomes for degradation or protected by chaperones to shield thermosensitive proteins from degradation until conditions allow disaggregation and refolding.
Identifier: GO:0140455
Parent terms: is a protein quality control for misfolded or incompletely synthesized proteins
Child terms with annotated genes: cytoplasm protein quality control by the ubiquitin-proteasome system (2)
Aspect: biological process
Evidence codes: IBA biological aspect of ancestor; IEA electronic annotation

Genes annotated directly (3):
- UBR4 (ubiquitin protein ligase E3 component n-recognin 4): involved in, IBA; IEA
- UBR5 (ubiquitin protein ligase E3 component n-recognin 5): involved in, IEA
- VCP (valosin containing protein): involved in, IEA
